positive regulation of fast-twitch skeletal muscle fiber contraction
Macaca mulatta, Gene Ontology annotations

Any process that activates or increases the frequency, rate or extent of fast-twitch skeletal muscle contraction.

Identifier: GO:0031448
Synonyms: positive regulation of fast-twitch skeletal muscle contraction; up regulation of fast-twitch skeletal muscle contraction; up-regulation of fast-twitch skeletal muscle contraction; upregulation of fast-twitch skeletal muscle contraction
Parent terms: is a regulation of fast-twitch skeletal muscle fiber contraction; is a positive regulation of striated muscle contraction
Regulates: positively regulates fast-twitch skeletal muscle fiber contraction
Aspect: biological process
Evidence codes: IEA electronic annotation

Genes annotated directly (2):
- ACTN3 (actinin alpha 3): involved in, IEA
- ATP2A1 (ATPase sarcoplasmic/endoplasmic reticulum Ca2+ transporting 1): involved in, IEA
